Compound: PD088650
Species: Homo sapiens
Database: Probes & Drugs

Targets (4):
- CASP3 (caspase 3): biochemical pActivity 5.87
- CASP1 (caspase 1): biochemical pActivity 7.64
- CASP6 (caspase 6): biochemical pActivity 6.26
- CASP8 (caspase 8): biochemical pActivity 7.89
